Flexor_digitorum_profundus
Homo sapiens, Enrichr library Jensen TISSUES

Set type: genes or proteins expressed in a tissue or cell type
Resource: http://tissues.jensenlab.org/

Genes (10):
DOLK, NAA30, BIN3, SHB, NAA20, MKX, PRG4, TSIX, GPANK1, MFAP5
